TG(14:0/20:2n6/22:4(7Z,10Z,13Z,16Z))
Homo sapiens, Harmonizome dataset HMDB Metabolites of Enzymes

Link: http://www.hmdb.ca/metabolites/HMDB42592
Set type: metabolite
Association: protein-metabolite associations by manual literature curation
Measurement: association by literature curation

Genes (34):
PNPLA3, P4HB, LIPF, SLC27A1, APOA4, PNPLA4, APOA1, CES1, CEL, DGAT2, CD36, PNLIPRP1, LPL, DGAT1, MOGAT2, LIPE, APOE, PLB1, LIPC, MOGAT1, LIPA, APOC3, MGLL, CETP, LIPG,
PNLIPRP2, MOGAT3, CPT2, APOA5, MTTP, CPT1A, CPT1B, PNLIP, APOB
